Organism: Bos taurus
Source: Gene Ontology annotations
Aspect: cellular component
Evidence codes: IBA biological aspect of ancestor; IEA electronic annotation; ISS sequence or structural similarity

Genes annotated directly (7):
- CLNS1A (chloride nucleotide-sensitive channel 1A): part of, IEA
- COPRS (coordinator of PRMT5 and differentiation stimulator): part of, IEA
- PRMT5 (protein arginine methyltransferase 5): part of, IEA; ISS
- RIOK1 (RIO kinase 1): part of, IEA
- SNRPB (small nuclear ribonucleoprotein polypeptides B and B1): part of, IEA; ISS
- SNRPD2 (small nuclear ribonucleoprotein D2 polypeptide): part of, ISS; IEA
- WDR77 (WD repeat domain 77): part of, IEA; ISS; IBA

Genes annotated directly: part of, ISS (4):
- SNRPF (small nuclear ribonucleoprotein polypeptide F)
- SNRPD1 (small nuclear ribonucleoprotein D1 polypeptide)
- SNRPE (small nuclear ribonucleoprotein polypeptide E)
- SNRPG (small nuclear ribonucleoprotein polypeptide G)

GO term: methylosome
A large (20 S) protein complex that possesses protein arginine methyltransferase activity and modifies specific arginines to dimethylarginines in the arginine- and glycine-rich domains of several spliceosomal Sm proteins, thereby targeting these proteins to the survival of motor neurons (SMN) complex for assembly into small nuclear ribonucleoprotein (snRNP) core particles. Proteins found in the methylosome include the methyltransferase JBP1 (PRMT5), pICln (CLNS1A), MEP50 (WDR77), and unmethylated forms of SM proteins that have RG domains.
Identifier: GO:0034709
Synonyms: 20S methylosome; 20S methyltransferase complex
Parent terms: is a methyltransferase complex; part of cytoplasm
